alcohols
Homo sapiens, Harmonizome dataset GeneRIF Biological Term Annotations

Set type: biological term
Association: gene-biological term associations from literature-supported statements describing functions of genes
Measurement: association by literature curation

Genes (7):
- MMP7 (matrix metallopeptidase 7)
- NR1H4 (nuclear receptor subfamily 1 group H member 4)
- ADH1C (alcohol dehydrogenase 1C (class I), gamma polypeptide)
- ARHGDIA (Rho GDP dissociation inhibitor alpha)
- APP (amyloid beta precursor protein)
- TRPA1 (transient receptor potential cation channel subfamily A member 1)
- AKR1B10 (aldo-keto reductase family 1 member B10)
